Organism: Homo sapiens
Source: Harmonizome dataset GO Biological Process Annotations 2025
Set type: biological process
Association: gene-biological process associations from curated gene annotations
Measurement: association by literature curation

Genes (43):
DGKH, DGKZ, ABHD12, DGKE, DGKD, ABHD6, LMF1, DGKG, LYPLA2, GK3, DGAT2, APOC3, GK5, APOA5, DGKB, TPGS1, DGAT1, ABHD2, PNPLA2, CAV3, APOH, DGKQ, APOE, GK, LIPF,
SEL1L, APOBR, PLAAT3, LPL, CETP, FITM2, APOA2, APOC1, PNPLA3, DGKI, PNLIPRP2, MGLL, DGAT2L6, AWAT2, GK2, DGKA, CAV1, DGKK

Gene set: acylglycerol metabolic process
The chemical reactions and pathways involving acylglycerol, any mono-, di- or triester of glycerol with (one or more) fatty acids. (Gene Ontology, GO_0006639)
Link: http://amigo.geneontology.org/amigo/term/GO:0006639
